microRNA set: GAGE2D
Species: Homo sapiens
Database: miEAA, miRTarBase mature

microRNAs (1):
hsa-miR-335-5p
